P7.ap
Caenorhabditis elegans, Alliance of Genome Resources curated wild-type expression

post-embryonic cell of pedigree P7.ap

Identifier: WBbt:0007263
Parent terms: is a post-embryonic cell

Genes expressed here (1):
- mab-5 (Homeobox protein mab-5): (Nematoda Life Stage, immunohistochemistry) PMID:8103754
